Organism: Schizosaccharomyces pombe
Source: Gene Ontology annotations
Aspect: molecular function
Evidence codes: IBA biological aspect of ancestor; ISO sequence orthology

Genes annotated directly (4):
- atg12 (autophagy-associated ubiquitin-like modifier Atg12): contributes to, IBA
- atg16 (protein Atg16): contributes to, ISO
- atg3 (autophagy-associated protein Atg3): contributes to, ISO
- atg5 (autophagy-associated protein Atg5): contributes to, IBA

GO term: Atg8-family ligase activity
Catalysis of the covalent attachment of the ubiquitin-like protein Atg8 family modifier to phosphatidylethanolamine or phosphatidylserine on a membrane.
Identifier: GO:0019776
Synonyms: APG8 ligase activity; Atg8-like ligase activity
Parent terms: is a ubiquitin-like protein ligase activity
